MEND syndrome
Rattus norvegicus, Alliance of Genome Resources disease annotations

A lipid metabolism disorder characterized by a defect in sterol biosynthesis that results in variable features including intellectual disability, short stature, scoliosis, digital abnormalities, cataracts, and dermatologic abnormalities that has material basis in hemizygous mutation in EBP on chromosome Xp11.23.

Identifier: DOID:0111865
Synonyms: EBP-related condition; male EBP disorder with neurological defects; male EBP disorder with neurologic defects; MEND
Parent terms: is a X-linked recessive disease; is a intellectual disability; is a steroid inherited metabolic disorder; is a syndrome; is a lipid metabolism disorder
Evidence codes: IEA electronic annotation

Associated genes (1):
- Ebp (EBP, cholestenol delta-isomerase): implicated via orthology, IEA based on EBP (Hsa)
